GO0008504 monoamine transmembrane transporter activity
Homo sapiens, miEAA, miRWalk GO mature

microRNAs (1):
hsa-miR-335-5p
